Organism: Mus musculus
Source: Mouse Genome Informatics, Mammalian Phenotype annotations of single-gene genotypes

Genes whose perturbation gives this phenotype (5):
- Sfn (stratifin): Sfn<Er>/Sfn<Er> PMID:6643653
- Lmna (lamin A): Lmna<Dhe>/Lmna<+> PMID:22819531
- Sim2 (single-minded family bHLH transcription factor 2): Sim2<tm1Shmb>/Sim2<tm1Shmb> PMID:12203729
- Disp1 (dispatched RND transporter family member 1): Disp1<tm1Amc>/Disp1<tm1Amc> PMID:15269168; Disp1<icb>/Disp1<tm1Amc> PMID:15269168
- Lamb3 (laminin, beta 3): Lamb3<IAP>/Lamb3<IAP> PMID:9271670

Further genes annotated to more specific terms (2):
- Nosip (nitric oxide synthase interacting protein)
- Otx2 (orthodenticle homeobox 2)

Phenotype: abnormal nasopharynx morphology
any structural anomaly of the section of the pharynx that lies above the soft palate
Identifier: MP:0002251
Parent terms: is a abnormal pharynx morphology
Child terms with annotated genes: absent nasopharynx (2)
